dolichyl pyrophosphate Man9GlcNAc2 alpha-1,3-glucosyltransferase activity
Caenorhabditis elegans, Gene Ontology annotations

Catalysis of the addition of the first glucose residue to the lipid-linked oligosaccharide precursor for N-linked glycosylation; the transfer of glucose from dolichyl phosphate glucose (Dol-P-Glc) on to the lipid-linked oligosaccharide Man(9)GlcNAc(2)-PP-Dol.

Identifier: GO:0042281
Synonyms: dolichyl-P-Glc:Man9GlcNAc2-PP-dolichyl glucosyltransferase activity
Parent terms: is a dolichyl-phosphate-glucose-glycolipid alpha-glucosyltransferase activity
Aspect: molecular function
Evidence codes: IBA biological aspect of ancestor; IEA electronic annotation; ISS sequence or structural similarity

Genes annotated directly (1):
- algn-6 (putative dolichyl pyrophosphate Man9GlcNAc2 alpha-1,3-glucosyltransferase): enables, IEA; ISS; IBA
